Organism: Mus musculus
Source: miEAA, miRTarBase mature

microRNAs (2):
- mmu-miR-149-5p
- mmu-miR-9-5p

microRNA set: Fam219a
